ZNF358 (zinc finger protein 358)
Homo sapiens, ChEA3 tissue library, cervix

Content: genes co-expressed with the factor in samples of this tissue

Co-expressed genes (300):
ZNF768, FKBP8, VEGFB, ZNF865, RNF208, EEF2, MPG, TCF3, BTBD2, RAB11B, GARIN5A, MCRIP2P1, AC112497.1, SAMD1, ZNF524, RAB40C, RRAS, TSC22D4, ARID3C, CCDC102A, PLD3, SAMD10, PHETA1, NR1H2, GNMT,
WIZ, MED25, ELK1, ZNF784, ZNF579, ZNF385A, NFKBIL1, RTL8A, SERPINF2, PRKAR1B, ZYX, WIPI2, EMD, PRKCSH, RAD23A, CDC37, RP11-5A19.5, SH2B2, FLOT2, UBQLN4, DMTN, WBP1LP2, THAP4, RP13-128O4.3, SLC25A6,
CTDNEP1, TLE5, GDI1, SEZ6L2, SSTR5, SORBS3, BBLN, DAP, LHPP, ZNRF2P1, BCKDK, BORCS8-MEF2B, C1QL1, CCDC124, CCDC86, FHL3, HSPBP1, ZNF653, TRIR, TAF6, SF3A2, FBXL16, MEN1, RNF187, RP11-565P22.6,
PPDPF, PEMT, LRP5, STX4, PRR12, PYCR1, FURIN, FOXO4, ANKRD24, ARF1, FXYD5, EIF3G, CHERP, RPL28, FCHO1, SGTA, AC068134.10, AC005077.14, SCAF1, DOK4, YIPF2, ALDOA, UBL7, PCGF2, MRPL28,
PIERCE1, ZDHHC9, CARM1, MBD6, DNAAF5, RUSF1, ORAI1, RPL18, CDC34, AGPAT1, ATN1, LY6K, SPATC1L, PRR14, KCND1, PIGT, ITPKA, SETD1A, AC005943.2, DLX4, CAPNS1, FBRSL1, ARL8A, MAP1S, RPS11,
RTL8C, MIF, USF2, POLR2E, MEF2B, FARSA, C3, PGLS, YIPF3, GIT1, PRDX2, HMG20B, RAVER1, ELF4, FBXL14, PTPN23, PPP6R1, RNF44, PRKCG, C10orf90, TMUB1, HSD17B1P1, FOXC1, FOXF2, B4GALT2,
ZNF580, NR2F6, SRM, KRTAP5-1, ABHD17C, CST3, MEF2D, EEFSEC, BMP6, SCAMP2, ZFPL1, RARA, TWF2, POMGNT2, PKN1, POLD2, OR7E7P, NOC4L, FOLR1, MATK, PLP2, NUCB1, INO80B, DDX54, CPTP,
MSLNL, CIZ1, LMAN2, ZBTB12, UBL4A, ARRDC2, JOSD2, PIP5K1C, TAB1, MSLN, CAMSAP3, PFN1, BCL7B, OTUD5, TSR3, COPE, PDK2, ATXN2L, MMP23B, CSNK1G2, ARAF, U2AF2, AKT1S1, SOX12, KLK1,
SPINDOC, CYB5R3, IFITM10, SCAMP3, ZNF777, RAB5C, PPP4C, PLPPR2, PPAN-P2RY11, TMCC2, MGAT4B, PLIN3, SCAND1, ENDOG, NOB1, TTC9B, UBE2I, SYDE1, ZNF837, DYRK1B, IQSEC2, PTOV1, FSCN1, AC004057.1, TNFRSF1A,
RNF40, ISOC2, ZG16B, WBP2, LHX2, RPL23AP42, SDF4, SF3B4, PRDX5, NOL3, HOXC10, EIF2AK1, PAGR1, UBQLN4P1, GRIN2D, ABCD1, HOXC13, VKORC1, MAPK3, AGPAT2, CDR2L, RAB3IL1, ATP5MF-PTCD1, RASGEF1C, RPS5,
RASA3, RPRML, EVPLL, CSPG5, DDA1, TRIP10, ATF5, TEAD4, CYBA, TESK1, IMPDH1, ZMIZ2, DOHH, PANX2, MBOAT7, ZNF395, NXPE2, STBD1, PLK5, MAP3K10, BANF1P2, GATA2, MED12, GRK5, RP11-156P1.2,
BAG6, IDH3G, RASIP1, FAM171A2, IZUMO4, NR1D1, CDK5R2, TBC1D3C, NDUFB7, SIX2, HSPB1, PFKP, RPL8, INTS15, ZNF672, LTBP4, B4GALT3, SNRNP70, SPR, SLX9, CRTC2, C13orf42, PRPF19, HYAL3, BCKDHA
